GO term: ATP-dependent citrate lyase complex
Species: Arabidopsis thaliana
Database: Gene Ontology annotations
Description: A protein complex that catalyzes the cleavage of citrate into oxaloacetate and acetyl-CoA.
Identifier: GO:0140615
Parent terms: is a transferase complex
Aspect: cellular component
Evidence codes: IDA direct assay; ISS sequence or structural similarity

Genes annotated directly (4):
- ACLA-1 (ATP-citrate lyase A-1): part of, IDA PMID:12376641
- ACLA-2 (ATP-citrate lyase A-2): part of, ISS PMID:12376641
- ACLB-1 (ATP-citrate lyase B-1): part of, ISS PMID:12376641
- ACLB-2 (ATP citrate lyase subunit B 2): part of, IDA PMID:12376641
